Organism: Sus scrofa
Source: Gene Ontology annotations
Aspect: biological process
Evidence codes: IEA electronic annotation

Genes annotated directly (1):
- FBXO5 (F-box protein 5): involved in, IEA

GO term: negative regulation of DNA endoreduplication
Any process that stops, prevents, or reduces the frequency, rate or extent of DNA endoreduplication.
Identifier: GO:0032876
Synonyms: down regulation of DNA endoreduplication; down-regulation of DNA endoreduplication; downregulation of DNA endoreduplication; negative regulation of DNA endoreplication; negative regulation of DNA re-duplication
Parent terms: is a negative regulation of cell cycle process; is a regulation of DNA endoreduplication; is a negative regulation of DNA-templated DNA replication
Regulates: negatively regulates DNA endoreduplication
